Huntingtin messenger RNA (HTT mRNA)
Therapeutic Target Database, literature-reported target

Gene: HTT
Synonyms: IT15 (mRNA); Huntington disease protein (mRNA); Huntingtin (mRNA); HD protein (mRNA); HD (mRNA)
Class: mRNA target
Function: May play a role in microtubule-mediated transport or vesicle function.

Drugs by highest clinical status
Preclinical: Huntingtin gene antisense; ALN-HTT
